Disease: congenital disorder of glycosylation type IIg
Species: Xenopus laevis
Database: Alliance of Genome Resources disease annotations
Description: A congenital disorder of glycosylation type II that has material basis in a mutation of the COG1 gene on chromosome 17q25.1.
Identifier: DOID:0070259
Synonyms: carbohydrate deficient glycoprotein syndrome type IIg; CDG2G; CDGII/COG1 cerebrocostomandibular-like syndrome; CDG IIG; CDGIIG; COG1 CONGENITAL DISORDER OF GLYCOSYLATION
Parent terms: is a congenital disorder of glycosylation type II; is a autosomal recessive disease
Evidence codes: IEA electronic annotation

Associated genes (1):
- cog1.S (component of oligomeric golgi complex 1 S homeolog): implicated via orthology, IEA based on COG1 (Hsa)
